Organism: Mus musculus
Source: Mouse Genome Informatics, Mammalian Phenotype annotations of single-gene genotypes

Genes whose perturbation gives this phenotype (3):
- Ass1 (argininosuccinate synthetase 1): Ass1<bar>/Ass1<bar> PMID:20724589
- Atxn7 (ataxin 7): Atxn7<tm1Hzo>/Atxn7<+> PMID:16936724
- Marveld1 (MARVEL (membrane-associating) domain containing 1): Marveld1<tm1.2Liy>/Marveld1<tm1.2Liy> PMID:30250269

Further genes annotated to more specific terms (4):
Adgrg1, Dner, Eif2b5, Lyst

Phenotype: abnormal Bergmann glial cell morphology
any structural anomaly of one or more astrocyte-type glia cells associated with Purkinje cells in the cerebellum
Identifier: MP:0010387
Synonyms: abnormal Bergmann glia
Parent terms: is a abnormal cerebellar Purkinje cell layer morphology; is a abnormal astrocyte morphology
Child terms with annotated genes: ectopic Bergmann glia cells (4)
